larval terminal neuroblast
Drosophila melanogaster, FlyBase phenotype annotations (phenotypic class, or the anatomical structure affected)

Neuroblast found in a terminal abdominal neuromere of the larval ventral nerve cord that exits quiescence in early larval stages (Ghosh et al., 2019). There are 12 of these cells in each terminal region (consisting of A8-A10), four of which express doublesex (dsx) and die (before proliferating) in female second instar larvae (Birkholz et al., 2013; Ghosh et al., 2019). At least two of the dsx neuroblasts are NB5-4 (Birkholz et al., 2013).

Identifier: FBbt:00048511
Synonyms: tNB
Parent terms: is a larval neuroblast; is a terminal neuroblast; part of larval terminal abdominal neuromere

Genes whose perturbation gives this phenotype (1):
- Abd-B (Abdominal B): Abd-B<M1> (female limited, somatic clone) PMID:31371379
